Gene set: SHSYSY-RA
Species: Homo sapiens
Database: Enrichr library NCI-60 Cancer Cell Lines
Set type: genes highly expressed in a cancer cell line relative to other lines
Resource: http://biogps.org/downloads/

Genes (584):
CAMSAP1 MOAP1 EXTL2 DEDD FNDC4 ELAVL4 PPFIA3 PLEKHA6 DKK2 TCAF1 GCH1 DCX PTPN21 LYN OGDHL LZTS3 SEZ6L2 RAMP1 CAMKMT PLCG1 GNAO1 HUWE1 HAND2-AS1 CRB1 UBE2N
WNT6 RGS5 CERS6 GPRASP1 SNAP91 GDI1 C1orf21 DDX25 ZC4H2 SPAST TUBB3 CAMTA1 HTR1E SLC8A2 FBXO11 SYNRG DLK1 KAT6B CRABP1 ENTPD4 GDAP1 TFAP2B SGSM2 DHRS3 KLC1
CADM3 CACNA2D1 ICA1 RIMBP2 VASH1 CRMP1 YIF1B KHK EPB41L5 ATXN7L3B GNAZ LIMD2 ADGRB2 RGS9 TM7SF2 DUSP26 PRKRIP1 PPP1R9A RTN2 FOXO3 IDS BAZ2B CSRNP2 ZMAT4 SMUG1
KCTD2 CALM3 MARK1 SOX4 ARHGAP35 GNB1 TXNIP PJA1 CRABP2 CALM2 NISCH ZNF629 NBEA SLC6A2 DHRS12 PLXNA2 SV2A MFAP2 PCGF2 SYT1 PRCC MAP1B PPM1G INA APC2
C14orf132 MLLT11 SARAF TBC1D9 LOC157627 CPE ARID4B ITGB1BP1 RYBP SLC18A3 MAST3 TAGLN3 PPP2R5B BRD3 NAIP PRAF2 RUFY3 FEV GDAP1L1 RGL2 LOC100288939 GUCA1A DZANK1 TBX2 SYN2
ZBTB5 FAM163A MEIS1 TTC28 IFT70A UBE2Q1 KLHDC3 MBOAT2 PNMA8A ADGRB3 MAPT PAFAH1B1 PELO GALNT6 SPTBN1 TAC3 KIF1B GFOD3P TENM4 CELSR3 GABARAP ACTL6B ATP7A MARCKSL1 NFYA
CALM1 PHTF1 DNMT3A WDR6 ZNF3 MEIS2 BCOR CTNNA2 DCHS1 CLASP2 PTCH1 DZIP3 RALGDS ZNF580 AGPAT1 KCNH2 MOSPD3 MDK ZKSCAN8 MAGIX TWIST1 CEP162 GRIK5 KIDINS220 KCNQ2
CCNI CHST8 AMH SYT5 GAL SCN3A AREL1 UBE3B RBFOX2 GNB2 PUM2 DBH TCF4 ALK HERC2P3 MPP2 GPS1 DBN1 PTOV1 TMSB15A OAZ2 ACHE POGZ CDKN1B GRK5
RARA PTPRN C7 LHFPL2 NAALAD2 RND2 GNG3 DNAJC4 TUSC3 AGAP2 ACP2 CYB561 CHD8 NEFM SOX11 PTGIR RALGPS1 MCC WDR47 MAPK8IP2 DUSP8 SOBP BAG6 ITM2C DNAJB5
MAGED1 NSG2 GNG4 ENSA GAB2 LTK SNAP25 LINC01587 ACADVL GFRA2 CXXC4 WIPI2 VPS13D CLIP3 REC8 SERINC1 GPR19 CHRNA5 CUX2 SMARCD3 NDRG4 RET SYNGR3 TBX3 MAGI2
TULP4 CLCN4 ABCA3 APPBP2 PARP6 DCAF7 GAREM1 KDM3B BEGAIN CDK5 ZNF821 SLC38A10 ATRNL1 CSRNP3 SLC4A2 ZDHHC13 FAM131A SAMD14 ZMYM2 KCTD7 MRPS14 FAM168B MAPK11 VGF TSPYL4
EXTL3 TSC2 ZNF423 SLIT3 NACAD RUNDC3A RBP1 SEZ6L CALCA HS3ST2 DKFZP586I1420 SYNJ2BP FZD3 ADCY6 ST8SIA3 RNF44 SCHIP1 TMOD1 MMD EFS ELN AP3B2 CACNB3 FXYD6 ABI2
ZC2HC1A RGS7 ROR1 HPCAL4 IRS2 KDM5B CARTPT ATP1A3 DNM1 MEGF8 PRR3 VPS39 NMNAT2 NPTX2 JUND TMEM35A CALCOCO1 ZER1 SHC3 NNAT GTF2F1 TRO PDAP1 AKAP9 NEDD9
ATRX CASD1 MAPK8IP1 MAPRE2 FOXN3 GPAA1 TMEFF1 ASAP2 ARAP3 ADGRL2 HOXD10 KCTD13 SYP ZSWIM8 OCRL EPOR GABRB3 CDK5R2 PHF21A CDC42EP3 CLSTN3 PPP2R5C SFXN3 MSH6 PTGER2
NCAN RUSC1 HDGFL3 FLJ22184 FEZ1 LYPLA2P1 PGAP4 USP11 AKT3 MTMR4 IRGQ DNAJC6 XYLT1 TIAM1 RARB SHANK2 ZC3H11A TLK2 ISL1 CNOT4 CEND1 DHPS ROM1 NLGN3 KIF5C
SLC35E2A USP22 PNMA2 IPO9 SLC4A8 FBXW11 NTRK2 FAM89B PCDHB12 PROX1 UNC5C CYP26A1 VIP HOXD3 CACNA2D2 HECTD4 RBM8A NYNRIN SYT11 MTMR9 CACNG4 MAPK7 CNTFR ATP6V1G2 CHRNB4
DDAH2 NAV2 SCG3 SOS1 SALL2 MFAP3 SCN3B PLXNB1 TIA1 DPYSL4 KIF26B ROGDI CIRBP SHC1 PHOX2B ISYNA1 NRXN2 APLP1 STRA6 APBA2 LEPROTL1 PRSS12 PRRC2B HAND1 ZFTA
NFIB RGS4 CHGB TUBB2B KIF3C VPS16 NRCAM TUG1 AP2A2 HTT EMILIN1 TMEM151B ARL3 MAP3K12 KBTBD2 TTC3 CADM1 DCLK1 MATCAP2 PATZ1 MPDZ SLC18A1 BACH2 MBTPS2 RAP1GAP2
CLIP2 ADD3 CYP26B1 PTH2R TNKS KCNB1 SETDB1 HAND2 HOXD9 BCL2 ARID1A PLD3 MADD EML4 CEP68 ZCCHC14 MEX3D MAPRE3 VAMP2 CUL9 BEX4 MTMR3 ADAM22 STXBP1 H3-3B
UNC5B HIF3A RTN1 MYL6B SCAMP5 STX1A EFNB3 RBMS3 EXOC7 ATP6V0A1 PBX3 NRXN1 CEP170 TRIO MAP3K13 MSRB2 STMN4 EYA1 TCEAL2 SSR2 CBLN1 KDM6B ZKSCAN7 CELF3 SLC22A17
EIF4EBP2 RSBN1 COLEC11 SARM1 PRUNE1 ZBED5 MAB21L2 NCOA1 H1-0 PCGF3 ESRRG DTX3 PHOX2A TLE2 PCBP3 AGTPBP1 GNAS CD200 CHRNA3 TMEM74B SEC61A2 BSDC1 FRS3 STMN2 GSTA4
TTC9 ATP8A1 FSD1 CACNA1G CHGA SEPTIN6 HOXC4 SV2C GPS2 PPM1E MYRIP MBD1 HNRNPA0 CBX1 GRIK2 WASF1 MARCHF6 LRRTM2 GPRASP3 DACH1 TRAK1 ABAT MAB21L1 NT5DC2 CBFA2T2
C2orf68 CALY LOC100286937 LYPLA2 GMIP GATA2 TRIM46 TIPRL PJA2 TRIL LAMP5 UBXN7 DDC ZKSCAN1 OSBPL8 TUBGCP4 TLX2 ZMIZ1 SMAD9 NCAM1 CCND1 NREP XPNPEP1 NUMA1 RUNDC3B
FKBP1B ENO2 TRIB2 CYFIP2 MYT1L WDR82 GAP43 TRIM24 NUDCD3
